iModulon: deletion-2 iModulon
Species: Escherichia coli K-12 MG1655
Database: iModulonDB, dataset precise278
Function: Large deletion of 171 genes during evolution
Category: Genomic Alterations
Method: independent component analysis of an RNA expression compendium
Expression variance explained: 0.05%

Member genes:
- frmB (b0355): S-formylglutathione hydrolase FrmB [Function unknown]
- frmA (b0356): S-(hydroxymethyl)glutathione dehydrogenase [Energy production and conversion]
- frmR (b0357): DNA-binding transcriptional repressor FrmR [Transcription]
- abgR (b1339): putative LysR-type DNA-binding transcriptional regulator AbgR [Transcription]
- smrA (b1340): DNA endonuclease SmrA [Replication, recombination and repair]
- dgcM (b1341): diguanylate cyclase DgcM [Signal transduction mechanisms]
- zntB (b1342): Zn(2(+)):H(+) symporter [Inorganic ion transport and metabolism]
- dbpA (b1343): ATP-dependent RNA helicase DbpA [Nucleotide transport and metabolism]
- ttcA (b1344): tRNA cytosine(32) 2-sulfurtransferase TtcA [Translation, ribosomal structure and biogenesis]
- intR (b1345): Rac prophage; putative integrase [Replication, recombination and repair]
- recT (b1349): Rac prophage; recombinase, DNA renaturation [Replication, recombination and repair]
- racR (b1356): Rac prophage; DNA-binding transcriptional repressor RacR [Transcription]
- ydaS (b1357): Rac prophage; toxin YdaS [Function unknown]
- ydaU (b1359): Rac prophage; DUF1376 domain-containing protein YdaU [Function unknown]
- ydaW (b1361): Rac prophage; putative uncharacterized protein YdaW [Transcription]
- trkG (b1363): Rac prophage; K(+) transporter TrkG [Inorganic ion transport and metabolism]
- uspF (b1376): nucleotide binding filament protein [Signal transduction mechanisms]
- ompN (b1377): outer membrane porin N [Cell wall/membrane/envelope biogenesis]
- ydbK (b1378): putative pyruvate-flavodoxin oxidoreductase [Energy production and conversion]
- hslJ (b1379): lipoprotein implicated in Novobiocin resistance [Post-translational modification, protein turnover,and chaperones]
- ydbH (b1381): PF11739 family protein YdbH [Function unknown]
- feaR (b1384): DNA-binding transcriptional activator FeaR [Transcription]
- feaB (b1385): phenylacetaldehyde dehydrogenase [Energy production and conversion]
- tynA (b1386): copper-containing amine oxidase [Secondary metabolites biosynthesis, transport, and catabolism]
- paaH (b1395): 3-hydroxyadipyl-CoA dehydrogenase [Lipid transport and metabolism]
- paaJ (b1397): beta-ketoadipyl-CoA thiolase [Lipid transport and metabolism]
- paaK (b1398): phenylacetate-CoA ligase [Coenzyme transport and metabolism]
- paaX (b1399): DNA-binding transcriptional repressor PaaX [Transcription]
- paaY (b1400): 2-hydroxycyclohepta-1,4,6-triene-1-carboxyl-CoA thioesterase [Function unknown]
- pdxI (b1406): pyridoxine 4-dehydrogenase [Energy production and conversion]
- ydbD (b1407): DUF2773 domain-containing protein YdbD [Function unknown]
- ynbC (b1410): hydrolase/methyltransferase domain-containing protein YnbC [Lipid transport and metabolism]
- ynbD (b1411): putative phosphatase [Lipid transport and metabolism]
- azoR (b1412): FMN dependent NADH:quinone oxidoreductase [Lipid transport and metabolism]
- hrpA (b1413): ATP-dependent RNA helicase HrpA [Replication, recombination and repair]
- ydcF (b1414): DUF218 domain-containing protein YdcF [Function unknown]
- aldA (b1415): aldehyde dehydrogenase A [Energy production and conversion]
- cybB (b1418): cytochrome b561 [Energy production and conversion]
- ydcA (b1419): protein YdcA
- ydcJ (b1423): DUF1338 domain-containing protein YdcJ [Function unknown]
- opgD (b1424): glucan biosynthesis protein D [Inorganic ion transport and metabolism]
- ydcH (b1426): protein YdcH [Function unknown]
- rimL (b1427): ribosomal-protein-L12-serine acetyltransferase [Translation, ribosomal structure and biogenesis]
- ydcK (b1428): putative enzyme YdcK [Function unknown]
- tehA (b1429): tellurite resistance protein [Inorganic ion transport and metabolism]
- tehB (b1430): tellurite methyltransferase [Secondary metabolites biosynthesis, transport, and catabolism]
- ydcL (b1431): DUF3313 domain-containing lipoprotein YdcL [Cell wall/membrane/envelope biogenesis]
- insQ (b1432): putative insertion element transposase InsQ [Replication, recombination and repair]
- ydcO (b1433): putative transport protein YdcO [Secondary metabolites biosynthesis, transport, and catabolism]
- sutR (b1434): DNA-binding transcriptional dual regulator SutR [Transcription]
- rlhA (b1435): 23S rRNA 5-hydroxycytidine C2501 synthase [Post-translational modification, protein turnover,and chaperones]
- hicB (b1438): antitoxin of the HicA-HicB toxin-antitoxin system [Transcription]
- ydcR (b1439): fused putative DNA-binding transcriptional regulator/putative aminotransferase YdcR [Transcription]
- ydcS (b1440): putative ABC transporter periplasmic binding protein/polyhydroxybutyrate synthase [Inorganic ion transport and metabolism]
- ydcT (b1441): putative ABC transporter ATP-binding protein YdcT [Inorganic ion transport and metabolism]
- ydcU (b1442): putative ABC transporter membrane subunit YdcU [Inorganic ion transport and metabolism]
- ydcV (b1443): putative ABC transporter membrane subunit YdcV [Inorganic ion transport and metabolism]
- patD (b1444): gamma-aminobutyraldehyde dehydrogenase [Energy production and conversion]
- ydcY (b1446): DUF2526 domain-containing protein YdcY [Function unknown]
- ydcZ (b1447): putative inner membrane protein [Function unknown]
- mnaT (b1448): L-amino acid N-acyltransferase [Cell wall/membrane/envelope biogenesis]
- curA (b1449): NADPH-dependent curcumin/dihydrocurcumin reductase [Function unknown]
- mcbR (b1450): DNA-binding transcriptional dual regulator McbR [Transcription]
- yncD (b1451): putative TonB-dependent outer membrane receptor [Inorganic ion transport and metabolism]
- yncE (b1452): PQQ-like domain-containing protein YncE [Function unknown]
- yncG (b1454): putative glutathione S-transferase YncG [Post-translational modification, protein turnover,and chaperones]
- yncI_1 (b1459_1)
- pptA (b1461): putative 4-oxalocrotonate tautomerase (4-OT) [Function unknown]
- yddH (b1462): flavin reductase-like protein YddH [Function unknown]
- nhoA (b1463): arylamine N-acetyltransferase [Secondary metabolites biosynthesis, transport, and catabolism]
- yddE (b1464): PF02567 family protein YddE [Function unknown]
- narV (b1465): nitrate reductase Z subunit gamma [Energy production and conversion]
- narW (b1466): NarW, putative private chaperone for NarZ nitrate reductase subunit [Energy production and conversion]
- narY (b1467): nitrate reductase Z subunit beta [Energy production and conversion]
- narZ (b1468): nitrate reductase Z subunit alpha [Energy production and conversion]
- yddG (b1473): aromatic amino acid exporter [Amino acid transport and metabolism]
- fdnG (b1474): formate dehydrogenase N subunit alpha [Energy production and conversion]
- fdnI (b1476): formate dehydrogenase N subunit gamma [Energy production and conversion]
- yddM (b1477): putative DNA-binding transcriptional regulator YddM [Transcription]
- adhP (b1478): ethanol dehydrogenase/alcohol dehydrogenase [Energy production and conversion]
- maeA (b1479): malate dehydrogenase, NAD-requiring [Energy production and conversion]
- sra (b1480): 30S ribosomal subunit protein S22 [Translation, ribosomal structure and biogenesis]
- osmC (b1482): osmotically inducible peroxiredoxin [Post-translational modification, protein turnover,and chaperones]
- ddpF (b1483): putative D,D-dipeptide ABC transporter ATP-binding subunit DdpF [Inorganic ion transport and metabolism]
- ddpD (b1484): putative D,D-dipeptide ABC transporter ATP-binding subunit DdpD [Inorganic ion transport and metabolism]
- ddpC (b1485): putative D,D-dipeptide ABC transporter membrane subunit DdpC [Amino acid transport and metabolism]
- ddpB (b1486): putative D,D-dipeptide ABC transporter membrane subunit DdpB [Amino acid transport and metabolism]
- ddpA (b1487): putative D,D-dipeptide ABC transporter periplasmic binding protein [Amino acid transport and metabolism]
- ddpX (b1488): D-alanyl-D-alanine dipeptidase [Cell wall/membrane/envelope biogenesis]
- dosP (b1489): oxygen-sensing c-di-GMP phosphodiesterase DosP [Signal transduction mechanisms]
- dosC (b1490): diguanylate cyclase DosC [Signal transduction mechanisms]
- yddW (b1491): putative lipoprotein YddW [Function unknown]
- pqqL (b1494): putative zinc peptidase [Function unknown]
- yddB (b1495): putative TonB-dependent receptor [Inorganic ion transport and metabolism]
- yddA (b1496): ABC transporter family protein YddA [Inorganic ion transport and metabolism]
- ydeN (b1498): putative sulfatase [Inorganic ion transport and metabolism]
- fliE (b1937): flagellar basal-body protein FliE [Cell motility]
- fliQ (b1949): flagellar biosynthesis protein FliQ [Cell motility]
- yqhD (b3011): NADPH-dependent aldehyde reductase YqhD [Energy production and conversion]
- rbsB (b3751): ribose ABC transporter periplasmic binding protein [Carbohydrate transport and metabolism]
- rbsK (b3752): ribokinase [Nucleotide transport and metabolism]
- deoC (b4381): deoxyribose-phosphate aldolase [Nucleotide transport and metabolism]
- deoA (b4382): thymidine phosphorylase [Nucleotide transport and metabolism]
- hokB (b4428): toxin HokB [Function unknown]
- ydbA_1 (b4492_1): predicted outer membrane protein, N-ter fragment
- ydbA_3 (b4492_3)
- gapC_1 (b4493_1): split glyceraldehyde 3-phosphate dehydrogenase C
- gapC_2 (b4493_2): glyceraldehyde 3-phosphate dehydrogenase C, interrupted
- ydbJ (b4529): DUF333 domain-containing protein YdbJ [Function unknown]
- yicS (b4555): uncharacterized protein YicS
